Relations of Homo sapiens FLRT2 in curated interaction databases, through Pathway Commons

FLRT2 interacts with ARL14 (BioGRID) [PMID 35844135]; ARL4C (BioGRID) [PMID 35844135]; CDC42 (BioGRID) [PMID 31871319]; FLRT1 (IntAct) [PMID 16440004]; RAC1 (BioGRID) [PMID 31871319]; RAC2 (BioGRID) [PMID 31871319]; RAC3 (BioGRID) [PMID 31871319]; RHOA (BioGRID) [PMID 31871319]; RHOB (BioGRID) [PMID 31871319]; RHOC (BioGRID) [PMID 31871319]; RHOD (BioGRID) [PMID 31871319]; RHOF (BioGRID) [PMID 31871319]; RHOG (BioGRID) [PMID 31871319]; RHOH (BioGRID) [PMID 31871319]; RHOJ (BioGRID) [PMID 31871319]; RHOQ (BioGRID) [PMID 31871319]; RHOU (BioGRID) [PMID 31871319]; RND1 (BioGRID) [PMID 31871319]; RND2 (BioGRID) [PMID 31871319]; SUGT1 (IntAct) [PMID 25036637]; UNC5D (BioGRID) [PMID 21673655]; VDAC1 (IntAct/BioGRID) [PMID 30021884].